# BIOCARTA_HCMV_PATHWAY

Organism: Homo sapiens
Source: MSigDB C2, Enrichment Map gene sets

Genes (15):
CREB1, MAP2K1, MAP2K2, MAP2K3, MAP2K6, MAP3K1, MAPK1, MAPK14, MAPK3, NFKB1, PIK3CA, PIK3R1, RB1, RELA, SP1
